Organism: Homo sapiens
Source: Enrichr library ClinVar 2025
Set type: genes associated with a disease
Resource: https://www.ncbi.nlm.nih.gov/clinvar/

Genes (15):
- CACNA1C (calcium voltage-gated channel subunit alpha1 C)
- CACNB2 (calcium voltage-gated channel auxiliary subunit beta 2)
- DSC3 (desmocollin 3)
- DSPP (dentin sialophosphoprotein)
- KCNH2 (potassium voltage-gated channel subfamily H member 2)
- KCNJ8 (potassium inwardly rectifying channel subfamily J member 8)
- LMNA (lamin A/C)
- MYH7 (myosin heavy chain 7)
- MYLK2 (myosin light chain kinase 2)
- MYPN (myopalladin)
- NEBL (nebulette)
- PKP2 (plakophilin 2)
- RYR2 (ryanodine receptor 2)
- TNNT2 (troponin T2, cardiac type)
- VCL (vinculin)

Gene set: SUDDEN UNEXPLAINED DEATH
